Organism: Drosophila melanogaster
Source: Alliance of Genome Resources curated wild-type expression

Genes expressed here (5):
- amon (amontillado): (third instar larval stage, immunohistochemistry) PMID:19559693
- Burs (Bursicon): (wandering third instar larval stage, in situ reporter) PMID:34085637
- Met (Methoprene-tolerant): (wandering third instar larval stage, in situ reporter) PMID:28522854
- l(2)Mai179: (larval stage, in situ reporter) PMID:11223816
- gce (germ cell-expressed bHLH-PAS): (wandering third instar larval stage, in situ reporter) PMID:28522854

Structure: larval corpus allatum innervating neuron CA-LP 1
Larval neurosecretory neuron whose soma is located in the cortex of the antero-dorsal region of the lateral protocerebrum, medial to CA-LP 2, and whose axon projects to the corpus allatum (Siegmund and Korge, 2001). Its axon runs caudally on a slightly curved path to join the nervus corporis cardiaci (Siegmund and Korge, 2001). It passes the corpus cardiacum and the lateral limb of the prothoracic gland to reach the corpus allatum, where it has its peptide release sites (Siegmund and Korge, 2001; Huckesfeld et al., 2021). It expresses Diuretic hormone 31 (Dh31) (Kurogi et al., 2023). There is one of these cells per hemisphere (Siegmund and Korge, 2001).
Identifier: FBbt:00007461
Synonyms: CA-LP 1; larval corpus allatum innervating neurosecretory neuron of the lateral protocerebrum 1
Parent terms: is a embryonic/larval corpus allatum innervating neuron; is a Dh31 neuron; is a larval neurosecretory cell of pars lateralis
